Organism: Homo sapiens
Source: miEAA, miRPathDB GO Biological process mature

microRNAs (5):
- hsa-miR-106a-5p
- hsa-miR-1179
- hsa-miR-148b-3p
- hsa-miR-153-3p
- hsa-miR-21-5p

microRNA set: negative regulation of leukocyte activation
